Organism: Homo sapiens
Source: Human Protein Atlas (part 2 of 8)

Genes, continued:
- RAB11FIP3: (validated, p 6.84e-5)
- COQ6: (potential, p 5.16e-4)
- MRPS27 (mitochondrial ribosomal protein S27): (potential, p 1.71e-4)
- ANP32B (acidic nuclear phosphoprotein 32 family member B): (potential, p 5.17e-4)
- SEMA4C: (potential, p 2.39e-4)
- ECSCR: (potential, p 3.19e-6)
- AK2: (potential, p 8.94e-5)
- CX3CR1: (potential, p 7.39e-6)
- AKR1C1 (aldo-keto reductase family 1 member C1): (potential, p 3.12e-8)
- NAGA: (potential, p 3.28e-5)
- THRA: (validated, p 1.16e-7)
- KDM7A: (validated, p 1.44e-5)
- HERPUD2: (validated, p 2.48e-5)
- TBC1D8: (potential, p 6.42e-4)
- ALDH4A1: (potential, p 1.29e-5)
- ENO1: (potential, p 1.76e-5)
- RNF146: (potential, p 1.26e-6)
- CARMIL1: (potential, p 2.03e-6)
- DROSHA: (potential, p 2.28e-4)
- CIT: (potential, p 7.82e-4)
- SLC5A10 (solute carrier family 5 member 10): (validated, p 3.63e-7)
- CPLANE1: (potential, p 1.35e-5)
- SLC10A2: (validated, p 2.86e-11)
- CFL1: (potential, p 9.65e-4)
- ZNF639: (potential, p 2.00e-4)
- LRRK2: (potential, p 1.14e-11)
- PAQR7: (potential, p 1.23e-6)
- SYDE2: (validated, p 9.67e-8)
- IMPDH2: (potential, p 4.86e-5)
- ADK: (potential, p 5.93e-6)
- USP32: (potential, p 4.64e-4)
- SMC1A: (potential, p 6.91e-4)
- IFT56: (potential, p 6.42e-4)
- NEK7: (potential, p 6.12e-7)
- OXR1: (potential, p 3.71e-5)
- TM9SF2: (potential, p 2.87e-8)
- PEX5: (potential, p 1.23e-6)
- PPP1R3D: (potential, p 3.44e-6)
- HDHD3: (potential, p 5.20e-6)
- MTMR9: (potential, p 1.65e-5)
- ZNF155: (validated, p 2.04e-4)
- RFWD3: (potential, p 2.81e-4)
- DNAAF19: (potential, p 1.09e-6)
- HNMT (histamine N-methyltransferase): (potential, p 2.05e-10)
- LANCL1: (potential, p 1.22e-7)
- ASF1A: (potential, p 2.22e-5)
- BBS12: (validated, p 7.00e-9)
- ZC2HC1A: (potential, p 8.36e-5)
- WDR76: (potential, p 3.88e-5)
- SIK2: (validated, p 3.25e-10)
- LMO7: (validated, p 5.77e-9)
- DYM (dymeclin): (validated, p 6.25e-6)
- FUNDC1: (potential, p 5.99e-5)
- NAA50: (potential, p 5.37e-5)
- SLC12A6: (potential, p 1.45e-7)
- ATL3: (potential, p 8.78e-5)
- TC2N: (potential, p 9.31e-7)
- MTFR1L (mitochondrial fission regulator 1 like): (validated, p 1.00e-8)
- ARHGEF10L: (potential, p 1.14e-7)
- C15orf61: (potential, p 1.24e-4)
- MARCHF8: (potential, p 4.58e-10)
- USP27X: (validated, p 4.84e-8)
- VPS37D: (validated, p 3.07e-8)
- STX5 (syntaxin 5): (potential, p 7.85e-5)
- PPT1: (potential, p 1.27e-8)
- HARS1: (validated, p 9.32e-5)
- SLC12A4: (potential, p 2.11e-8)
- CLEC18A: (validated, p 4.30e-7)
- ZHX3: (potential, p 6.00e-4)
- PDS5A: (potential, p 1.40e-4)
- CCDC149: (validated, p 3.59e-7)
- NAPG: (potential, p 3.55e-8)
- MAPK1: (potential, p 1.27e-6)
- C6orf89: (validated, p 4.44e-6)
- MAML2: (validated, p 3.01e-9)
- PHYKPL (5-phosphohydroxy-L-lysine phospho-lyase): (potential, p 6.18e-5)
- ZNRF3 (zinc and ring finger 3): (potential, p 1.80e-7)
- TRANK1 (tetratricopeptide repeat and ankyrin repeat containing 1): (potential, p 1.43e-4)
- ZNF286A: (validated, p 8.63e-4)
- RBMXL1: (validated, p 1.67e-6)
- FBH1: (potential, p 1.25e-4)
- RERG: (potential, p 2.97e-4)
- ABHD17B: (validated, p 5.25e-7)
- PSME1: (potential, p 4.68e-6)
- MMACHC: (potential, p 1.26e-4)
- DDX42: (potential, p 7.29e-5)
- DYNC1LI2: (validated, p 5.39e-5)
- PHF5A: (potential, p 2.89e-5)
- DIS3: (potential, p 1.15e-5)
- DDX23: (potential, p 2.32e-4)
- MED9: (validated, p 2.82e-6)
- CSNK1G3: (potential, p 4.92e-6)
- ULK3: (potential, p 2.53e-6)
- ERCC8: (potential, p 7.29e-4)
- IER3IP1: (potential, p 4.67e-5)
- SLC45A4: (validated, p 2.33e-8)
- HDAC3: (potential, p 7.82e-6)
- MBD2: (validated, p 1.60e-5)
- ACTR6: (validated, p 2.53e-6)
- ATXN1L: (validated, p 7.03e-9)
- TRAPPC3: (potential, p 4.18e-5)
- FAM117A: (potential, p 3.72e-5)
- WDR35: (potential, p 2.27e-6)
- FLVCR2 (FLVCR choline and putative heme transporter 2): (potential, p 9.52e-6)
- SHROOM4: (validated, p 2.01e-7)
- LMOD1: (validated, p 3.87e-4)
- RPAP1: (potential, p 3.22e-7)
- SAR1B: (potential, p 5.02e-8)
- NCOA7: (validated, p 4.72e-7)
- N4BP2L2 (NEDD4 binding protein 2 like 2): (validated, p 4.22e-6)
- EIF1B: (validated, p 4.99e-8)
- FURIN: (potential, p 2.02e-5)
- SPOP: (potential, p 7.25e-6)
- CWC22: (validated, p 6.30e-6)
- SIRT2: (potential, p 5.94e-6)
- LZTFL1: (potential, p 2.20e-6)
- PCGF5: (validated, p 4.74e-9)
- CHD2: (potential, p 8.65e-4)
- BCAP29: (potential, p 1.83e-5)
- MFHAS1: (validated, p 2.73e-6)
- CLCC1: (potential, p 1.23e-6)
- ADGRL3: (potential, p 1.28e-4)
- TCP1: (potential, p 4.24e-5)
- CISD1: (potential, p 7.13e-5)
- PSMD10: (potential, p 3.51e-8)
- TTC12: (potential, p 1.08e-5)
- PIH1D2: (potential, p 1.84e-4)
- VAV3: (potential, p 1.42e-10)
- SRPK1: (potential, p 1.74e-4)
- ERCC2: (potential, p 4.09e-5)
- APOLD1: (validated, p 2.12e-11)
- STRAP: (potential, p 5.89e-6)
- SAMD13: (potential, p 5.09e-5)
- ECM2 (extracellular matrix protein 2): (validated, p 1.63e-4)
- RNF38: (validated, p 2.63e-8)
- NDUFB6 (NADH:ubiquinone oxidoreductase subunit B6): (potential, p 1.20e-11)
- FGFR3 (fibroblast growth factor receptor 3): (potential, p 2.62e-4)
- NPC2: (potential, p 5.11e-5)
- EPC1: (validated, p 3.87e-5)
- SENP6: (potential, p 9.78e-4)
- ABLIM1: (validated, p 4.81e-7)
- RASAL1: (potential, p 5.27e-4)
- DNAJC25-GNG10: (potential, p 2.64e-4)
- SPCS1: (potential, p 3.44e-4)
- MOCS3 (molybdenum cofactor synthesis 3): (potential, p 1.82e-4)
- PHYH: (potential, p 4.66e-9)
- PRRG1: (potential, p 9.27e-7)
- ANTXR2: (validated, p 1.28e-6)
- ZBTB41 (zinc finger and BTB domain containing 41): (potential, p 5.64e-5)
- PPP1R26: (potential, p 1.24e-6)
- DBR1: (potential, p 4.12e-6)
- CLNS1A: (potential, p 7.03e-5)
- MAGEH1: (potential, p 1.70e-8)
- DCTN4: (potential, p 2.50e-6)
- TBL1XR1: (potential, p 2.97e-5)
- SLC6A13: (validated, p 4.65e-8)
- DHRSX: (potential, p 7.84e-4)
- MDP1: (potential, p 6.49e-4)
- POGLUT3: (potential, p 9.26e-5)
- POLR2M: (validated, p 6.28e-6)
- OSGIN2: (potential, p 5.60e-5)
- PHF14: (potential, p 9.89e-6)
- LEPROT: (potential, p 9.63e-7)
- C10orf67: (potential, p 1.98e-4)
- SAMD5: (validated, p 1.59e-7)
- MSL2: (potential, p 4.30e-5)
- SIRT4: (potential, p 1.67e-5)
- KITLG: (validated, p 2.07e-7)
- VPS37C: (potential, p 1.40e-5)
- L3MBTL2: (potential, p 2.00e-4)
- RNF128: (potential, p 9.83e-5)
- THAP1: (potential, p 2.22e-8)
- CAMSAP3: (potential, p 9.05e-8)
- BCL2L1: (potential, p 4.09e-6)
- DBT: (validated, p 3.24e-8)
- PAPOLA: (potential, p 8.61e-4)
- RFNG: (potential, p 2.16e-5)
- D2HGDH: (potential, p 7.31e-5)
- PLAA: (potential, p 1.11e-5)
- RMI1: (potential, p 7.60e-5)
- PRKG1: (validated, p 3.89e-4)
- WDR20: (validated, p 1.54e-6)
- CORO1C: (potential, p 4.41e-4)
- C11orf58: (validated, p 4.07e-9)
- DDX47: (potential, p 1.89e-4)
- LINS1 (lines homolog 1): (potential, p 1.35e-5)
- PSMA3: (potential, p 5.36e-4)
- TARDBP: (potential, p 8.57e-5)
- ITSN2: (potential, p 4.64e-6)
- NECAP2: (validated, p 3.43e-6)
- WDR17: (potential, p 4.40e-5)
- POT1: (potential, p 1.73e-4)
- HNRNPM: (validated, p 2.10e-6)
- TLE4: (potential, p 1.42e-4)
- TGFBRAP1: (potential, p 9.96e-5)
- TBC1D25: (potential, p 5.75e-4)
- OGDHL: (potential, p 4.31e-9)
- SNRNP40: (potential, p 1.10e-5)
- EIF2S3: (potential, p 2.11e-4)
- PDCD10: (potential, p 1.20e-5)
- GARNL3: (potential, p 4.99e-11)
- MLLT3: (potential, p 3.11e-4)
- TTC9C: (potential, p 6.96e-4)
- CTDSPL2: (potential, p 9.68e-5)
- ECHDC1: (potential, p 9.33e-7)
- CETN3 (centrin 3): (potential, p 3.07e-6)
- SC5D: (potential, p 3.54e-9)
- ZFYVE26: (potential, p 1.93e-6)
- NUDT18: (potential, p 5.58e-4)
- AGL: (potential, p 3.69e-7)
- UBAP1: (potential, p 3.34e-6)
- MRPL10: (potential, p 7.59e-5)
- NSD3: (potential, p 7.22e-4)
- LTA4H: (potential, p 7.25e-8)
- CCDC150 (coiled-coil domain containing 150): (potential, p 1.84e-7)
- EHD1: (potential, p 2.48e-6)
- WASHC2C: (potential, p 1.56e-7)
- CIRBP: (validated, p 2.77e-9)
- CALM1: (potential, p 1.03e-7)
- VIL1: (validated, p 1.25e-6)
- MRPL22: (potential, p 2.17e-4)
- SFTPD: (potential, p 1.26e-4)
- ELP1: (potential, p 3.38e-7)
- VAV2: (potential, p 6.14e-5)
- GPHRA: (potential, p 5.18e-6)
- GLB1L2: (potential, p 7.88e-4)
- SLC39A9: (potential, p 1.71e-8)
- PDXP: (potential, p 8.56e-4)
- PCNX1: (potential, p 6.62e-7)
- BLTP3B: (potential, p 2.69e-6)
- SEPSECS: (validated, p 2.06e-9)
- NDRG1: (potential, p 1.14e-6)
- ZNF486: (potential, p 2.32e-4)
- AMOT: (potential, p 4.58e-11)
- PPP1R12A: (validated, p 2.26e-4)
- PIGK: (potential, p 1.83e-6)
- NR1H4: (potential, p 7.74e-4)
- ENSG00000284057: (validated, p 1.28e-10)
- RNF6: (potential, p 5.48e-6)
- NPR1 (natriuretic peptide receptor 1): (potential, p 2.72e-5)
- USP25: (potential, p 2.39e-5)
- UPF1: (potential, p 1.83e-7)
- TRAPPC2B: (potential, p 7.09e-8)
- ZIK1: (validated, p 1.15e-6)
- PLEKHH1: (potential, p 4.77e-8)
- CDH1: (potential, p 3.08e-8)
- ERP44: (potential, p 2.94e-6)
- KLHL28 (kelch like family member 28): (validated, p 2.47e-4)
- PTPN14: (potential, p 1.63e-6)
- ALAD: (validated, p 4.80e-10)
- SLFN13: (potential, p 1.62e-5)
- CCDC47: (potential, p 2.03e-5)
- CHMP3: (potential, p 2.71e-9)
- DEPDC5: (potential, p 2.22e-5)
- SLC2A13: (potential, p 2.09e-7)
- SNW1: (potential, p 1.62e-4)
- BTBD9: (potential, p 2.27e-5)
- ENSG00000260914: (potential, p 7.86e-11)
- IDH3A: (validated, p 9.24e-5)
- POLR2E: (potential, p 7.63e-8)
- SPAG7: (potential, p 1.03e-5)
- IFT54: (potential, p 1.30e-5)
- POLR1F: (validated, p 1.27e-5)
- CAND1: (potential, p 5.34e-7)
- ADPGK: (potential, p 2.14e-5)
- FBXO25: (validated, p 2.06e-6)
- ZNF628 (zinc finger protein 628): (potential, p 8.30e-4)
- KAT2B: (potential, p 8.72e-7)
- XPO5: (potential, p 5.86e-4)
- TRIM23: (potential, p 2.27e-7)
- USP14: (potential, p 3.82e-7)
- IFT57: (potential, p 1.88e-4)
- BCKDHB: (potential, p 7.45e-8)
- PPM1D (protein phosphatase, Mg2+/Mn2+ dependent 1D): (validated, p 2.39e-5)
- GALT: (potential, p 1.92e-7)
- FOXN3: (potential, p 1.65e-6)
- HIGD1A: (potential, p 3.78e-4)
- EIF3C: (potential, p 3.04e-5)
- EXOSC10: (potential, p 2.25e-5)
- LAMB2 (laminin subunit beta 2): (potential, p 2.56e-9)
- SPN: (potential, p 9.85e-4)
- ARID1B: (potential, p 1.12e-4)
- FAT4: (validated, p 2.56e-8)
- ALKBH5: (potential, p 2.22e-7)
- PRICKLE1: (potential, p 9.00e-4)
- CYFIP1: (potential, p 3.68e-5)
- DCAF1: (potential, p 5.09e-4)
- ZFHX3: (validated, p 3.04e-6)
- BTNL9: (validated, p 1.26e-6)
- MPDZ: (potential, p 5.43e-7)
- ZC3H7B (zinc finger CCCH-type containing 7B): (potential, p 2.30e-6)
- LARS1 (leucyl-tRNA synthetase 1): (potential, p 1.88e-4)
- MED7: (potential, p 6.79e-10)
- OPLAH (5-oxoprolinase, ATP-hydrolysing): (potential, p 9.34e-4)
- EXOC6: (potential, p 8.64e-6)
- LIMD1: (potential, p 9.85e-5)
- NCOA5: (validated, p 1.17e-4)
- ACTR2: (potential, p 3.43e-5)
- NEBL: (validated, p 2.15e-6)
- DENND10: (potential, p 2.14e-6)
- BROX: (potential, p 1.05e-6)
- SPCS2: (potential, p 3.00e-6)
- SFXN2: (potential, p 5.04e-5)
- SLC11A2: (potential, p 8.22e-4)
- PSMA1: (potential, p 1.16e-4)
- SCFD1: (potential, p 2.40e-7)
- LRIG3: (potential, p 1.48e-4)
- SIRT5: (validated, p 1.83e-6)
- MTM1: (potential, p 1.58e-7)
- PLEKHB2: (potential, p 1.01e-6)
- TOX3: (validated, p 9.38e-10)
- PALLD: (potential, p 6.17e-5)
- ADAM22: (potential, p 7.75e-8)
- SBF2: (potential, p 1.30e-6)
- ZNF136: (validated, p 9.73e-7)
- KPNA3: (potential, p 1.80e-4)
- CSTF1: (potential, p 3.28e-6)
- GNA13: (potential, p 5.75e-6)
- BARX2: (validated, p 1.45e-4)
- TTC7B: (potential, p 1.59e-7)
- NTN4: (validated, p 5.45e-11)
- ENPP5: (potential, p 6.39e-11)
- PHF20L1: (potential, p 8.49e-4)
- CELF1: (potential, p 6.75e-4)
- ARF4: (potential, p 4.12e-4)
- MINDY3: (potential, p 1.20e-6)
- EPHB6: (potential, p 1.20e-6)
- TMED7-TICAM2: (potential, p 4.97e-5)
- PANX1: (potential, p 2.96e-4)
- RMDN1: (potential, p 1.31e-4)
- TMEM232: (potential, p 1.24e-9)
- CD164: (potential, p 1.09e-7)
- DRG2 (developmentally regulated GTP binding protein 2): (potential, p 8.73e-4)
- OXNAD1: (potential, p 1.22e-4)
- TRMT1L: (potential, p 3.84e-8)
- GTPBP8: (potential, p 2.09e-6)
- PRKAR2A: (potential, p 1.40e-5)
- TSPAN14: (potential, p 1.14e-6)
- MTR: (potential, p 7.87e-6)
- FAM174B: (potential, p 7.34e-4)
- ELAVL1: (potential, p 7.44e-6)
- TMEM184C: (validated, p 3.56e-7)
- EMX2: (validated, p 1.92e-9)
- ESRRG: (potential, p 7.11e-8)
- CCDC71: (potential, p 1.05e-4)
- FAM13A: (potential, p 1.57e-4)
- USH1C: (potential, p 6.96e-9)
- BCL2: (validated, p 1.60e-11)
- IQGAP2: (validated, p 9.50e-12)
- CCDC68: (potential, p 1.91e-4)
- HPGD: (potential, p 9.77e-8)
- HSDL1: (potential, p 1.67e-7)
- MRPS28: (potential, p 2.13e-5)
- ELF2: (validated, p 6.79e-6)
- CDC50A: (validated, p 1.21e-6)
- SELENOT: (potential, p 1.93e-8)
- CC2D2B: (potential, p 4.71e-5)
- ADRB2: (potential, p 6.64e-7)
- SLMAP: (validated, p 5.62e-7)
- FN3K: (potential, p 7.20e-7)
- EXPH5: (potential, p 2.27e-5)
- PIP4P2: (potential, p 6.89e-5)
- TAF9B: (potential, p 1.86e-4)
- RIPOR1: (potential, p 1.12e-7)
- NT5E: (potential, p 2.14e-5)
- HSD17B7 (hydroxysteroid 17-beta dehydrogenase 7): (potential, p 2.24e-7)
- ITGA3: (potential, p 6.07e-4)
- ZNF391: (potential, p 1.29e-4)
- TMEM139: (validated, p 1.23e-8)
- WLS: (potential, p 3.21e-11)
- FHL1: (potential, p 2.27e-4)
- USP53: (validated, p 2.70e-6)
- RNF208: (potential, p 2.73e-5)
- HEXA: (potential, p 3.73e-6)
- EFTUD2: (potential, p 4.93e-5)
- ZNF654: (potential, p 1.70e-6)
- F8: (potential, p 7.94e-10)
- TBC1D4: (potential, p 7.05e-8)
- BMP2K (BMP2 inducible kinase): (potential, p 6.29e-4)
- SLC38A11 (solute carrier family 38 member 11): (validated, p 2.15e-6)
- EXOC7: (potential, p 2.32e-7)
- FERMT2: (potential, p 1.23e-5)
- TSPAN12: (validated, p 1.56e-8)
- DAB2: (potential, p 4.08e-7)
- RUFY2: (potential, p 2.72e-5)
- ADIPOR2: (potential, p 5.97e-5)
- UMOD: (potential, p 6.29e-4)
- TMEM9B: (potential, p 3.05e-5)
- ABCC6: (potential, p 2.34e-4)
- KCNIP4: (validated, p 1.15e-5)
- ATP1B2: (validated, p 5.02e-5)
- TRIQK: (potential, p 3.35e-8)
- SECISBP2: (validated, p 1.56e-5)
- KIAA1217 (KIAA1217): (validated, p 2.34e-5)
- TREH: (validated, p 2.22e-5)
- EMC1 (ER membrane protein complex subunit 1): (potential, p 1.11e-4)
- MIER3: (potential, p 6.05e-4)
- ZNF331: (validated, p 3.96e-4)
- ZNF416: (validated, p 5.66e-9)
- ZNF367: (potential, p 3.88e-6)
- RNF14: (potential, p 1.73e-10)
- ITCH: (validated, p 9.00e-6)
- BRK1: (potential, p 8.81e-6)
- EP300: (validated, p 1.07e-5)
- PSMA7: (potential, p 3.53e-4)
- HS6ST1: (potential, p 7.03e-5)
- FAM220A: (potential, p 3.31e-6)
- RBBP5 (RB binding protein 5, histone lysine methyltransferase complex subunit): (potential, p 6.45e-5)
- FBXO34: (validated, p 1.38e-9)
- SDAD1: (potential, p 3.87e-4)
- BTN3A3: (potential, p 5.33e-4)
- SLC31A2: (potential, p 9.70e-6)
- TNIP1: (validated, p 1.04e-8)
- SLC3A1: (validated, p 7.46e-10)
- WASL: (potential, p 1.57e-8)
- MOB3B: (validated, p 3.10e-12)
- PPTC7: (potential, p 3.48e-6)
- EBF3: (validated, p 2.09e-4)
- MAF: (validated, p 5.51e-7)
- RSBN1L: (potential, p 1.09e-5)
- VPS52: (potential, p 2.97e-4)
- HNRNPH3: (validated, p 5.65e-5)
- NDST1: (potential, p 1.85e-5)
- ZC3H18: (potential, p 3.01e-5)
- PCNX4: (potential, p 3.25e-6)
- COG8: (potential, p 2.26e-5)
- DNAJA4: (potential, p 8.85e-6)
- TRIM68: (potential, p 7.46e-4)
- ASAP1: (potential, p 4.71e-5)
- ZNF626: (potential, p 3.48e-6)
- LGALSL: (validated, p 1.76e-7)
- PDCD4: (potential, p 5.47e-9)
- WDR7: (potential, p 1.92e-7)
- MARK3: (potential, p 1.80e-6)
- ARPIN: (potential, p 6.94e-6)
- ANKS6: (potential, p 1.80e-6)
- AGTR1: (validated, p 7.11e-7)
- RAB6A (RAB6A, member RAS oncogene family): (potential, p 5.87e-7)
- DDHD2: (potential, p 6.15e-6)
- SCAMP2: (potential, p 4.51e-7)
- C5orf22: (potential, p 1.58e-6)
- LRRC57: (potential, p 6.70e-5)
- PITPNB: (potential, p 3.41e-4)
- BOD1: (potential, p 1.47e-6)
- TIMM10B: (potential, p 9.84e-7)
- RNF121: (potential, p 7.16e-8)
- PTPN13: (validated, p 2.43e-6)
- PHLDB2 (pleckstrin homology like domain family B member 2): (potential, p 5.25e-10)
- ZNF148: (potential, p 7.62e-7)
- ESM1: (validated, p 4.98e-7)
- ARL15: (potential, p 2.64e-10)
- TPCN2: (validated, p 7.62e-6)
- KCTD14: (potential, p 1.75e-9)
- MME: (potential, p 3.40e-4)
- ACTR1B: (potential, p 2.93e-5)
- TRIM13: (validated, p 3.43e-7)
- KATNA1: (potential, p 1.93e-6)
- THTPA: (potential, p 1.53e-7)
- DHRS1: (potential, p 6.06e-9)
- MYH9: (potential, p 7.09e-5)
- LDHB: (potential, p 7.02e-5)
- HDAC5 (histone deacetylase 5): (validated, p 9.67e-6)
- MBD5: (potential, p 6.39e-4)
- CDC40: (potential, p 1.73e-6)
- ASAH2B: (potential, p 9.32e-7)
- RTCA: (potential, p 3.90e-5)
- GPRC5C: (validated, p 6.79e-6)
- PDP1: (potential, p 8.42e-6)
- SERPINA6: (potential, p 6.60e-4)
- ZNF324: (potential, p 7.97e-6)
- NUFIP1: (potential, p 1.41e-5)
- RMDN2: (potential, p 1.98e-7)
- NUP155: (potential, p 2.62e-4)
- NACC2: (potential, p 4.38e-4)
- POM121C: (potential, p 3.80e-5)
- SRCAP: (potential, p 1.47e-5)
- PPP1CC: (potential, p 2.76e-5)
- TOMM70 (translocase of outer mitochondrial membrane 70): (potential, p 3.23e-5)
- IMPA2: (validated, p 1.64e-13)
- CTBP2: (potential, p 5.76e-9)
- SPRY1 (sprouty RTK signaling antagonist 1): (validated, p 6.25e-6)
- DENND5B: (potential, p 1.63e-4)
- PATE4: (potential, p 4.17e-10)
- MYOM3: (validated, p 1.01e-4)
- ZNF658: (potential, p 4.69e-4)
- CYP2U1: (potential, p 1.24e-9)
- ADGRV1: (potential, p 7.03e-12)
- RAMP3: (validated, p 1.47e-12)
- ZNF780B: (potential, p 2.52e-5)
- METTL16: (validated, p 2.80e-6)
- UBE3A: (potential, p 3.65e-5)
- FOXO3 (forkhead box O3): (potential, p 2.79e-7)
- PPP2R3A: (potential, p 3.26e-7)
- GGACT: (potential, p 6.25e-6)
- AMZ2: (potential, p 1.72e-5)
- ZNF287: (potential, p 2.52e-5)
- MCOLN1 (mucolipin TRP cation channel 1): (potential, p 1.04e-6)
- GOLPH3: (potential, p 1.81e-5)
- SEL1L3 (SEL1L family member 3): (potential, p 2.11e-6)
- DUSP1: (potential, p 3.64e-4)
- UBE2W: (potential, p 2.52e-6)
- NCOA1: (potential, p 1.39e-6)
- TOB1: (validated, p 1.11e-5)
- SH3BGRL: (potential, p 7.91e-8)
- DNAJC21: (potential, p 1.94e-6)
- MFF: (potential, p 2.12e-5)
- LRP12: (potential, p 5.59e-5)
- THSD7B: (potential, p 5.63e-7)
- OSTM1: (potential, p 2.20e-6)
- PPIE: (potential, p 1.94e-5)
- MIB2: (potential, p 4.17e-4)
- OXSM: (potential, p 6.68e-11)
- SLC16A13: (potential, p 4.13e-5)
- CXXC5: (potential, p 1.71e-4)
- KHK: (validated, p 7.19e-8)
- HSP90AB1: (potential, p 3.74e-6)
- AZI2 (5-azacytidine induced 2): (potential, p 9.15e-5)
- GLCE: (potential, p 2.24e-5)
- ARHGEF10: (potential, p 1.75e-4)
- RNF40: (potential, p 5.90e-6)
- SIGMAR1: (potential, p 9.46e-4)
- HEXD: (validated, p 2.60e-5)
- EPHB4: (potential, p 2.20e-4)
- RAB11FIP2: (validated, p 4.12e-6)
- SRP14: (potential, p 9.05e-6)
- RABL2A: (potential, p 2.34e-6)
- ZFX: (potential, p 4.90e-4)
- LYRM9: (validated, p 2.68e-4)
- UBE4A: (potential, p 3.45e-5)
- TUSC1: (potential, p 1.10e-6)
- GIMAP1-GIMAP5: (potential, p 4.19e-5)
- FASTKD2: (potential, p 9.57e-9)
- UMAD1: (potential, p 6.63e-11)
- SYVN1: (potential, p 4.70e-4)
- TGDS: (potential, p 6.58e-5)
- TXNDC9: (potential, p 4.32e-4)
- MYCT1 (MYC target 1): (validated, p 1.55e-8)
- CASP7: (potential, p 3.20e-6)
- SP3: (potential, p 1.70e-5)
- NELFB (negative elongation factor complex member B): (potential, p 2.43e-5)
- FNIP1: (potential, p 6.93e-5)
- ARIH1: (validated, p 1.26e-4)
- TLN2: (validated, p 1.96e-11)
- ELFN1: (potential, p 1.68e-4)
- ZNF28: (potential, p 1.26e-6)
- BTF3L4: (potential, p 2.44e-4)
- CRTC3: (validated, p 2.43e-6)
- ZNF570: (validated, p 8.43e-6)
- PGCKA1: (potential, p 2.37e-9)
- ZFP30: (potential, p 5.56e-6)
- CARNMT1: (potential, p 1.62e-5)
- ATXN3: (potential, p 1.91e-4)
- IFT52 (intraflagellar transport 52): (potential, p 7.61e-6)
- PTAR1: (validated, p 2.66e-7)
- RINL (Ras and Rab interactor like): (potential, p 1.17e-5)
- SLC25A13: (potential, p 4.28e-8)
- BCAT2: (potential, p 4.53e-4)
- SRBD1: (potential, p 1.01e-7)
- KAZN: (potential, p 9.48e-6)
- ETFB: (potential, p 4.51e-5)
- RECK: (validated, p 4.86e-6)
- NXT2: (potential, p 1.24e-5)
- TCF4: (validated, p 3.28e-7)
- ANAPC10: (potential, p 7.59e-4)
- ZNF418: (validated, p 2.99e-4)
- CDH4: (potential, p 1.64e-4)
- TOM1L1: (potential, p 8.45e-11)
- SNX4: (potential, p 1.90e-8)
- VPS4A: (potential, p 1.99e-6)
- NARS1: (potential, p 1.25e-5)
- LRP3 (LDL receptor related protein 3): (potential, p 8.64e-4)
- ABRAXAS1: (validated, p 4.38e-7)
- VEGFA: (potential, p 2.20e-4)
- ZBTB16: (potential, p 6.38e-8)
- SH3GLB1: (validated, p 1.54e-7)
- ST6GALNAC6: (validated, p 8.54e-5)
- VRK3: (potential, p 1.64e-5)
- NAP1L5: (potential, p 9.32e-5)
- MTPN: (potential, p 5.25e-7)
- SREBF2: (potential, p 8.85e-4)
- DAAM1: (potential, p 4.66e-5)
- PDE9A: (validated, p 5.66e-7)
- ZBED3: (potential, p 2.59e-6)
- UGT2B7: (validated, p 4.07e-10)
- RRAGB: (potential, p 1.67e-4)
- SLCO3A1 (solute carrier organic anion transporter family member 3A1): (validated, p 1.72e-4)
- MOSPD2: (potential, p 1.76e-4)
- PHF20: (potential, p 5.40e-5)
- GABPA: (validated, p 1.87e-6)
- LRRC40: (potential, p 6.40e-5)
- TIMP3: (validated, p 1.59e-11)
- GHDC: (potential, p 1.62e-11)
- SUSD1: (potential, p 9.04e-5)
- SERTAD4: (potential, p 4.11e-4)
- GULP1: (potential, p 3.38e-4)
- MIOX: (validated, p 4.55e-8)
- CREBRF: (validated, p 1.99e-9)
- DLC1: (potential, p 9.34e-5)
- BMX: (potential, p 4.88e-9)
- ADPRH: (potential, p 4.44e-9)
- TCF7L1: (potential, p 4.78e-4)
- RNF169: (potential, p 3.17e-5)
- IGSF8: (potential, p 6.88e-4)
- PECAM1: (validated, p 1.17e-10)
- ZNF740: (potential, p 4.10e-4)
- ACLY: (potential, p 1.58e-6)
- SELENOF: (potential, p 3.10e-5)
- KCNK5: (validated, p 3.54e-9)
- MTSS1: (validated, p 7.31e-11)
- PHLDA1: (potential, p 6.35e-4)
- HECA: (potential, p 2.34e-5)
- FXYD6-FXYD2: (validated, p 3.49e-5)
- HADHB: (potential, p 9.73e-12)
- ARMCX6: (potential, p 2.85e-5)
- HPF1 (histone PARylation factor 1): (potential, p 1.36e-5)
- SMIM8: (validated, p 7.55e-4)
- TRIM21: (potential, p 3.59e-5)
- AKAP1: (validated, p 1.60e-8)
- AHCY: (potential, p 1.57e-4)
- TMEM186 (transmembrane protein 186): (potential, p 2.37e-6)
- TCAIM: (potential, p 1.09e-7)
- GRB14: (potential, p 3.52e-6)
- CLRN3: (potential, p 1.23e-8)
- PROSER1 (proline and serine rich 1): (potential, p 1.71e-4)
- RBM22 (RNA binding motif protein 22): (validated, p 7.99e-8)
- ABCC4: (potential, p 4.22e-13)
- KANSL3: (potential, p 2.32e-6)
- INSIG1: (potential, p 1.49e-4)
- DDX5: (validated, p 3.05e-10)
- STEAP1: (potential, p 3.62e-5)
- ITGA2: (potential, p 6.41e-7)
- CNPPD1: (validated, p 1.37e-8)
- ABITRAM: (potential, p 3.10e-4)
- TRAPPC2: (validated, p 5.99e-4)
- HIPK1 (homeodomain interacting protein kinase 1): (validated, p 1.99e-4)
- POLH: (validated, p 1.86e-4)
- TAOK2: (potential, p 2.77e-5)
- TNS3: (potential, p 7.81e-6)
- AKT1: (potential, p 1.15e-4)
- TMEM192: (validated, p 1.57e-9)
- RLN2: (validated, p 7.85e-6)
- DMD: (potential, p 1.01e-5)
- MTUS1: (validated, p 2.23e-5)
- MAP1LC3B: (potential, p 2.93e-6)
- KLHL15: (potential, p 3.09e-5)
- ZNF254: (potential, p 9.30e-4)
- HAUS1: (potential, p 1.93e-4)
- DHRS3: (validated, p 7.22e-7)
- DEAF1: (potential, p 3.24e-5)
- AMBRA1: (potential, p 1.95e-4)
- MAP7: (validated, p 4.69e-12)
- GCHFR: (potential, p 1.36e-5)
- DNASE2: (potential, p 5.42e-4)
- UBXN10: (validated, p 1.14e-4)
- CYB5A: (potential, p 1.78e-7)
- SLC25A40: (potential, p 3.62e-6)
- ADGRA3 (adhesion G protein-coupled receptor A3): (potential, p 1.00e-4)
- RPS27A (ribosomal protein S27a): (potential, p 3.24e-4)
- FAM177A1: (potential, p 4.27e-6)
- OS9: (potential, p 1.02e-7)
- LYST: (potential, p 3.52e-4)
- ALS2: (potential, p 3.78e-4)
- YOD1: (potential, p 3.98e-4)
- DCAF10: (validated, p 1.13e-5)
- ARHGAP8: (potential, p 4.52e-8)
- RAB10: (potential, p 6.72e-7)
- BNIP2 (BCL2 interacting protein 2): (potential, p 1.64e-4)
- MPPE1: (potential, p 2.24e-8)
- GSR (glutathione-disulfide reductase): (potential, p 1.31e-5)
- GDI2: (potential, p 1.19e-9)
- AHCYL1: (validated, p 4.32e-5)
- PLEKHA2: (validated, p 4.32e-7)
- CEP63: (potential, p 1.02e-4)
- UBTF: (potential, p 4.04e-4)
- SUPT4H1: (potential, p 3.66e-6)
- DGLUCY: (potential, p 7.01e-8)
- GJA4: (validated, p 6.05e-5)
- PFKM: (potential, p 1.44e-8)
- KLF6: (potential, p 2.14e-7)
- RDH12 (retinol dehydrogenase 12): (potential, p 7.94e-6)
- AOC1: (validated, p 1.51e-6)
- TPSD1: (validated, p 5.56e-7)
- CYS1: (potential, p 1.91e-10)
- PIK3R2: (potential, p 2.27e-5)
- GON4L: (validated, p 2.55e-4)
- ZNF41: (potential, p 9.53e-5)
- ZNF763: (validated, p 7.03e-4)
- ITGA4: (potential, p 7.59e-4)
- MSMO1: (potential, p 1.59e-4)
- ARL16: (potential, p 3.34e-4)
- PDZD2: (potential, p 2.26e-8)
- KYAT3: (potential, p 6.60e-8)
- NCOA3: (potential, p 6.35e-5)
- MRPL19: (potential, p 9.33e-6)
- PPP2R5E: (potential, p 5.71e-5)
- BORCS7: (validated, p 3.18e-10)
- TAPT1: (validated, p 4.38e-6)
- CMTR1: (potential, p 1.49e-4)
- KLF2 (KLF transcription factor 2): (validated, p 4.14e-8)
- ENDOD1 (endonuclease domain containing 1): (potential, p 3.25e-7)
- G2E3: (potential, p 6.74e-5)
- DET1 (DET1 partner of COP1 E3 ubiquitin ligase): (validated, p 1.90e-10)
- PDS5B: (validated, p 2.53e-5)
- PEX11G: (potential, p 6.45e-7)
- C12orf75 (chromosome 12 open reading frame 75): (potential, p 1.83e-4)
- DZIP1 (DAZ interacting zinc finger protein 1): (validated, p 7.33e-4)
- RPS28: (potential, p 1.47e-5)
- MAPK3: (potential, p 4.11e-7)
- PTTG1IP: (potential, p 1.21e-4)
- MEGF8: (potential, p 3.58e-4)
- SLC27A1: (potential, p 1.40e-5)
- DIABLO: (potential, p 4.99e-6)
- ATPSCKMT: (potential, p 6.34e-5)
- WASHC5: (potential, p 1.50e-6)
- BAHD1: (validated, p 8.01e-9)
- FAM53C: (potential, p 1.21e-4)
- VWA8: (potential, p 3.84e-11)
- KCTD10: (potential, p 1.94e-4)
- TXNRD2: (potential, p 1.98e-4)
- CRNKL1: (potential, p 1.67e-6)
- PIPOX: (potential, p 8.74e-4)
- FRMD3: (validated, p 1.79e-8)
- ZMPSTE24: (potential, p 1.12e-6)
- SNX6: (potential, p 9.01e-5)
- SHROOM3: (potential, p 6.20e-7)
- TESK2: (potential, p 4.26e-5)
- TGFBR3: (validated, p 2.36e-9)
- DKK1 (dickkopf Wnt signaling pathway inhibitor 1): (potential, p 1.16e-5)
- GTF2A2: (potential, p 3.49e-7)
- RFC3 (replication factor C subunit 3): (potential, p 7.14e-5)
- KLHL2 (kelch like family member 2): (validated, p 6.32e-6)
- ATP6V1H: (potential, p 6.52e-6)
- NR1D2: (potential, p 1.26e-4)
- DCAF6: (potential, p 8.80e-6)
- DEFB131B (defensin beta 131B): (potential, p 4.97e-4)
- TK2: (potential, p 4.03e-4)
- RCAN2: (validated, p 5.67e-9)
- TRUB2 (TruB pseudouridine synthase family member 2): (potential, p 6.26e-5)
- ACVRL1 (activin A receptor like type 1): (validated, p 2.51e-7)
- METTL24: (validated, p 1.43e-9)
- PARD6B: (potential, p 9.33e-5)
- MAPK13: (potential, p 1.17e-4)
- VCPIP1: (potential, p 3.18e-5)
- TMEM161A (transmembrane protein 161A): (potential, p 3.67e-5)
- LRRC32: (validated, p 3.69e-5)
- HSD17B11: (potential, p 5.60e-6)
- GEMIN2: (potential, p 7.48e-4)
- LMAN1: (potential, p 1.73e-4)
- OTUB1: (potential, p 3.30e-4)
- HERPUD1 (homocysteine inducible ER protein with ubiquitin like domain 1): (potential, p 1.32e-8)
- DDC: (potential, p 2.83e-8)
- ANKS4B: (validated, p 1.83e-9)
- BTBD2 (BTB domain containing 2): (potential, p 8.64e-6)
- SIAH1: (potential, p 2.41e-4)
- DEGS2: (validated, p 3.22e-6)
- CALM2: (potential, p 3.25e-5)
- BRF1: (potential, p 1.76e-6)
- PPP3R1 (protein phosphatase 3 regulatory subunit B, alpha): (potential, p 2.48e-5)
- EDN2: (potential, p 2.81e-5)
- NOA1: (validated, p 2.58e-8)
- MON1B: (potential, p 1.74e-5)
- PAPSS1: (potential, p 8.10e-5)
- ZCCHC14: (validated, p 5.70e-9)
- ZBTB6 (zinc finger and BTB domain containing 6): (potential, p 3.45e-6)
- HMOX1: (potential, p 1.81e-4)
- PRKD1: (validated, p 3.42e-8)
- TOMM40L: (potential, p 3.12e-5)
- RNF19B: (potential, p 5.49e-9)
- SLC17A3: (validated, p 2.94e-6)
- ACAD11: (potential, p 2.52e-8)
- TDRD3: (validated, p 2.92e-5)
- CDC37L1: (validated, p 1.19e-8)
- ANKRD13A: (potential, p 4.43e-8)
- MRPS9: (potential, p 2.04e-5)
- GGA2: (potential, p 2.54e-4)
- SOS2: (validated, p 4.01e-8)
- CCDC6: (potential, p 3.51e-6)
- TSLIG3B: (potential, p 5.84e-8)
- SETD2: (potential, p 2.19e-7)
- ADGRF5: (validated, p 1.37e-9)
- REST: (potential, p 8.84e-7)
- ALPK3: (validated, p 4.60e-4)
- CD46: (potential, p 1.32e-6)
- ROR1: (potential, p 8.09e-7)
- MORF4L2: (potential, p 5.68e-6)
- ATP2B2: (potential, p 7.09e-5)
- NSA2: (validated, p 1.24e-5)
- RAB21: (validated, p 2.69e-8)
- DPY19L3: (potential, p 6.24e-6)
- GPRASP3: (potential, p 1.36e-5)
- MRPL42: (potential, p 4.19e-4)
- VDAC3: (potential, p 6.16e-6)
- CDH13: (validated, p 1.93e-9)
- ZMYND11: (potential, p 7.26e-9)
- HTATSF1: (potential, p 3.33e-7)
- RRAGA (Ras related GTP binding A): (potential, p 4.63e-5)
- CIMAP3: (potential, p 1.75e-7)
- IFT172: (validated, p 8.02e-9)
- SGCE: (potential, p 1.56e-4)
- SPSB3: (potential, p 5.92e-10)
- DNAJC3: (potential, p 2.48e-6)
- ZNF607: (validated, p 2.58e-4)
- ATP5PF: (potential, p 1.01e-6)
- DECR1: (potential, p 9.96e-5)
- GK: (potential, p 7.19e-8)
- JAM3: (potential, p 5.90e-6)
- ABAT: (potential, p 5.11e-8)
- HIVEP1 (HIVEP zinc finger 1): (potential, p 2.13e-4)
- NFATC3 (nuclear factor of activated T cells 3): (potential, p 2.29e-4)

Gene class: Favorable prognostic genes in Kidney Renal Clear Cell Carcinoma (TCGA)
